Compounds and their targets, Probes & Drugs
Organism: Homo sapiens
Each line gives the genes, then the name.

P4HB (biochemical pActivity 4.99) -> Neosmitilbin
P4HB (biochemical pActivity 5.4) -> ML359 Analog
P4HB (biochemical pActivity 5.52) -> ML359 Analog
P4HB (biochemical pActivity 5.54) -> CCF642
P4HB (biochemical pActivity 5.65) -> ML359 Analog
P4HB (biochemical pActivity 6.21); CYP19A1 (biochemical pActivity 7.57) -> NSC-369087
P4HB (biochemical pActivity 6.52); BOTF (biochemical pActivity 4.52); RCE1 (inhibitor; biochemical pActivity 5.05) -> PMID17942791C3
P4HB (biochemical pActivity 7.21) -> LOC14
P4HB (covalent) -> PD168477
P4HB (covalent) -> PD168495
P4HB (covalent) -> PD168497
P4HB (covalent) -> PD168510
P4HB (covalent) -> PD168511
P4HB (covalent) -> PD168515
P4HB (covalent) -> PD168516
P4HB (covalent) -> PD168523
P4HB (covalent) -> PD168524
P4HB (covalent) -> PD168525
P4HB (covalent) -> PD168526
P4HB (covalent) -> PD168527
P4HB (covalent) -> PD168529
P4HB (covalent; biochemical pActivity 4.99) -> PD168528
P4HB (covalent; biochemical pActivity 5.15) -> PD168521
P4HB (covalent; biochemical pActivity 5.31) -> PD168502
P4HB (covalent; biochemical pActivity 5.54) -> PD168519
P4HB (covalent; biochemical pActivity 5.55) -> PD168508
P4HB (covalent; biochemical pActivity 5.59) -> PD168489
P4HB (covalent; biochemical pActivity 5.74) -> PD168530
P4HB (covalent; biochemical pActivity 5.78) -> PD168496
P4HB (covalent; biochemical pActivity 5.82) -> PD168494
P4HB (covalent; biochemical pActivity 5.86) -> PD168537
P4HB (covalent; biochemical pActivity 5.9) -> PD168488
P4HB (covalent; biochemical pActivity 5.91) -> PD168512
P4HB (covalent; biochemical pActivity 5.92) -> PD168503
P4HB (covalent; biochemical pActivity 5.97) -> PD168513
P4HB (covalent; biochemical pActivity 5.97) -> PD168518
P4HB (covalent; biochemical pActivity 6.01) -> PD168476
P4HB (covalent; biochemical pActivity 6.02) -> PD168485
P4HB (covalent; biochemical pActivity 6.05) -> PD168478
P4HB (covalent; biochemical pActivity 6.06) -> PD168487
